Organism: Saccharomyces cerevisiae S288C
Source: Saccharomyces Genome Database phenotype annotations

Genes whose perturbation gives this phenotype (2):
- TUP1 (chromatin-silencing transcriptional regulator TUP1): null, classical genetics PMID:35123133
- CYC8 (transcription regulator CYC8): null, classical genetics PMID:35123133

Phenotype: metal resistance: decreased (ammonium chloride)
Parent terms: is a metal resistance: decreased
